# Tissue expression cluster 36: Brain & Liver - Signaling

Organism: Homo sapiens
Source: Human Protein Atlas

Genes (153):
EPB41L1, ATP13A2, DPP10, SLC10A4, PNMA6A, CAMKMT, NXPH2, FTO, KLHL2, RHOBTB3, TUBG2, CYFIP2, CBLN4, NCEH1, SST, RTN4RL2, RAB3B, AP2M1, RND1, PLPPR1, MYRIP, ELOVL2, TPST1, ASCL1, GPC5,
LUZP2, HMX3, SYT6, PTER, NPBWR1, ALDH7A1, NGB, SLCO1A2, TNS3, REPS2, WWC1, SMIM10L2A, NEK6, SNCG, CUX2, SLC35G2, SMIM48, SYTL5, GRIK4, PSAT1, NCBP2, RABEPK, TM2D3, ATP6V1C1, GASK1A,
LIN52, CAMK1, PCDHA10, PENK, NXPH1, UBXN2B, GRAMD1C, ARSF, PDE1A, DEMA1, ZFP1, MRO, CRH, LRRN3, MYO10, ASPDH, APP, ZFAND2A, NEU4, MAP3K13, PAK3, FBXL14, KCNA4, ATOH7, SCD5,
CCDC90B, C2orf72, CRB2, DDAH1, ZMAT3, PTPRN2, SLC35B4, POLR2E, HECW1, OXT, APOE, ASRGL1, NEIL2, SGPP1, RNF103, PMCH, ADD3, DYNLT3, FAM149A, FNDC10, PDXK, HCRT, KCNG3, MC3R, SCG2,
PRXL2A, SHANK2, AGT, SARAF, ENTPD3, SOX9, CARTPT, ARC, GPHN, TRPC5, GPR180, CLTC, DIPK1A, RAP1GAP, RADX, ATP6V1A, INTS10, SMOC1, MPPED1, FAM43B, PC, PMS2, POU3F3, YARS1, PSPH,
APMAP, TBC1D13, KNCN, DNAJC25-GNG10, OTP, HAPSTR2, DOCK4, SLC25A48, GSPT2, SLC6A1, SLC9B2, AVP, VPS37D, GNG10, FGF9, ALDH5A1, PON2, EID2, TMIE, ABAT, MYO16, SYT7, MANEAL, MTMR4, DTD2,
ST3GAL5, RANBP3L, NELL1
